Organism: Gallus gallus
Source: Gene Ontology annotations
Aspect: cellular component
Evidence codes: IBA biological aspect of ancestor; IEA electronic annotation

Genes annotated directly (5):
- ASH2L (ASH2 like histone lysine methyltransferase complex subunit): part of, IEA
- KMT2C (lysine methyltransferase 2C): part of, IEA; IBA
- KMT2D (lysine methyltransferase 2D): part of, IBA; IEA
- NCOA6 (nuclear receptor coactivator 6): part of, IBA; IEA
- PAXIP1 (PAX interacting protein 1): part of, IBA; IEA

GO term: MLL3/4 complex
A protein complex that can methylate lysine-4 of histone H3, and which contains either of the protein subunits MLL3 or MLL4 in mammals, or equivalent in other species.
Identifier: GO:0044666
Synonyms: Trr/COMPASS-like complex
Parent terms: is a histone methyltransferase complex
